microRNA set: negative regulation of protein localization to cell leading edge (GO:1905872)
Species: Homo sapiens
Database: miEAA, GO Annotations indirect mature

microRNAs (20):
- hsa-miR-1224-3p
- hsa-miR-124-3p
- hsa-miR-1260a
- hsa-miR-1260b
- hsa-miR-1285-3p
- hsa-miR-3187-5p
- hsa-miR-374a-5p
- hsa-miR-378g
- hsa-miR-4314
- hsa-miR-4437
- hsa-miR-4486
- hsa-miR-4674
- hsa-miR-5189-5p
- hsa-miR-532-3p
- hsa-miR-612
- hsa-miR-6749-3p
- hsa-miR-6778-3p
- hsa-miR-6819-3p
- hsa-miR-6860
- hsa-miR-6877-3p
